planar cell polarity pathway involved in midbrain dopaminergic neuron differentiation (GO:1904955)
Homo sapiens, miEAA, GO Annotations indirect mature

microRNAs (32):
hsa-miR-5011-5p, hsa-miR-218-5p, hsa-miR-526b-5p, hsa-miR-92a-3p, hsa-miR-4635, hsa-miR-374a-5p, hsa-miR-3924, hsa-miR-155-5p, hsa-miR-487b-3p, hsa-miR-624-3p, hsa-miR-578, hsa-miR-6083, hsa-miR-26b-5p, hsa-miR-186-5p, hsa-miR-4680-3p, hsa-miR-26a-5p, hsa-miR-16-5p, hsa-miR-4307, hsa-miR-4427, hsa-miR-33a-3p, hsa-miR-1277-5p, hsa-miR-190a-3p, hsa-miR-4452, hsa-miR-30a-5p, hsa-miR-154-5p,
hsa-miR-516a-3p, hsa-let-7c-3p, hsa-miR-21-5p, hsa-miR-4762-3p, hsa-miR-183-3p, hsa-miR-5187-3p, hsa-miR-154-3p
